# GO0005114 type ii transforming growth factor beta receptor binding

Organism: Homo sapiens
Source: miEAA, miRWalk GO mature

microRNAs (29):
- hsa-miR-375-3p
- hsa-miR-193b-3p
- hsa-miR-760
- hsa-miR-106b-5p
- hsa-miR-744-5p
- hsa-miR-204-5p
- hsa-miR-140-5p
- hsa-miR-1180-3p
- hsa-miR-181a-5p
- hsa-miR-101-3p
- hsa-miR-142-3p
- hsa-miR-10a-5p
- hsa-miR-15b-5p
- hsa-miR-374b-5p
- hsa-let-7b-5p
- hsa-let-7c-5p
- hsa-miR-128-3p
- hsa-miR-29a-3p
- hsa-let-7d-5p
- hsa-miR-484
- hsa-let-7c
- hsa-miR-141-3p
- hsa-miR-98-5p
- hsa-miR-633
- hsa-miR-20b-5p
- hsa-miR-24-3p
- hsa-miR-16-5p
- hsa-miR-335-5p
- hsa-miR-21-5p
